Heloderma suspectum suspectum: curated Gene Ontology annotations
Source: UniProt-GOA
Evidence codes: EXP inferred from experiment

extracellular region (cellular component, GO:0005576)
- P86446 (Helokinestatin-1): located in, EXP PMID:18078686
